microRNA set: ornithine biosynthetic process (GO:0006592)
Species: Homo sapiens
Database: miEAA, GO Annotations indirect mature

microRNAs (11):
hsa-miR-124-3p, hsa-miR-16-5p, hsa-miR-20a-5p, hsa-miR-3124-3p, hsa-miR-4263, hsa-miR-4282, hsa-miR-4709-3p, hsa-miR-4762-5p, hsa-miR-4799-5p, hsa-miR-576-5p, hsa-miR-744-5p
